# Arnt (aryl hydrocarbon receptor nuclear translocator)

Organism: Mus musculus
Source: TFLink, small-scale evidence

Targets (9):
- Cyp1a1 (cytochrome P450, family 1, subfamily a, polypeptide 1): inferred by curator [TRRUST]; PMID 15313166, 17023418, 29087512
- Senp2 (SUMO/sentrin specific peptidase 2): inferred by curator [TRED]; PMID 17202159
- Sim1 (single-minded family bHLH transcription factor 1): inferred by curator [TRRUST]; PMID 14660629, 29087512
- Sumo1 (small ubiquitin-like modifier 1): inferred by curator [TRED]; PMID 17202159
- Cyp1b1 (cytochrome P450, family 1, subfamily b, polypeptide 1): inferred by curator [TRRUST]; PMID 22442665, 29087512
- E2f2 (E2F transcription factor 2): inferred by curator [TRRUST]; PMID 20573986, 29087512
- Atxn3 (ataxin 3): inferred by curator [TRRUST]; PMID 15233999, 29087512
- Th (tyrosine hydroxylase): inferred by curator [TRRUST]; PMID 29087512, 17457889
- Cyp1a2 (cytochrome P450, family 1, subfamily a, polypeptide 2): inferred by curator [TRRUST]; PMID 22442665, 29087512
